Disease: craniodiaphyseal dysplasia
Species: Homo sapiens
Database: GenCC gene-disease validity submissions
Identifier: MONDO:0009031

Genes (2):
- SOST (sclerostin): supportive (autosomal dominant, Orphanet) PMID:21221996
- SP7 (Sp7 transcription factor): supportive (autosomal dominant, Orphanet) PMID:36436818
